Gene set: map
Species: Homo sapiens
Database: Harmonizome dataset Phosphosite Textmining Biological Term Annotations
Set type: biological term
Association: protein-biological term associations by occurrence of biological term in abstracts of publications describing phosphosite on protein
Measurement: association by text-mining

Genes (322):
MAPK1, H3C1, EIF2AK2, BAD, CAD, MAPK12, CTNNB1, MAPK14, CDKN1B, AKT1, CEBPA, PKN1, JUNB, H2BC3, PEBP1, JUN, NFKBIA, NFATC4, MAPK3, CHEK1, EPOR, MET, MARK2, SCN8A, RXRA,
LY6G6F, CTDP1, ATF1, ELK4, ESR2, CSF1R, ELK3, EIF2S1, RCSD1, MKNK1, ERBB2, ETV6, HNRNPK, ARHGAP5, RPS6KB1, PRKCE, HSP90AA1, RELA, GSK3B, MAP4K1, MAP3K3, DUSP6, MOS, TPM1, CEBPE,
IRAK1, PPARGC1A, FOXO1, MAPK15, SRC, ITPKA, TAOK1, CASR, RPS6, MAP2K3, ATF2, ETS2, PRL, PPP1R3A, PNCK, TSC2, SASH3, ITGB4, KDR, IRS1, FRS2, RUNX2, LIFR, MAP2K6, PRKAA1,
DBN1, NBN, E2F1, DOK1, MKNK2, FLRT1, ADAM17, HNRNPA1, MYLK, DCX, EIF4E, ATM, DUSP5, CD247, SMAD2, MUTYH, INSR, ELK1, OPRK1, SMAD3, PLK1, HMGN1, MAPK4, PEA15, PKN2,
MARCKS, RPS6KA3, MID1, RBM17, GJA1, MAPK7, MAPT, NDRG1, PAK1, MCM2, YES1, FSCN1, PKLR, PXN, PTTG1, SOS1, LCK, STAT3, MAPK6, MAPK8, PITPNB, LEF1, SCNN1B, AQP2, TAOK3,
RARB, GSK3A, SLC6A4, YBX1, EZR, BRAF, CSF2RB, ZFYVE16, PIAS2, RCAN1, NTRK1, PRKCD, RET, HBP1, CBLC, AKT2, PTPN11, SMAD1, NOXA1, FOS, MAP2K5, SMAD4, SHC1, MYC, LAT,
RGS19, MST1R, SLC9A3, OPRM1, GRIA1, STMN1, MAP3K1, DDIT3, CHRNB1, APOL1, GAB1, PRKCA, POLR2A, RB1, NUP50, CAV1, MAP2K7, STMN2, AQP4, PRKCZ, CDT1, GHR, LHX3, ATG5, RPTOR,
MXD1, FOXO3, FLNA, KHSRP, CDKN1A, NPM1, MBP, CHEK2, TLR5, ARRB1, VIL1, RAPGEF1, GATA1, MYL9, MAZ, MEF2C, PTPRR, MAPKAPK5, CENPE, PDX1, MEF2D, PSMA3, EPHB2, BDKRB2, FLT1,
VIM, MAP3K2, SFPQ, CALD1, KIDINS220, IL22RA1, GTF2I, CDK1, MAP3K8, MAPKAPK3, RPS6KA5, DYRK1A, EIF4EBP1, NR4A1, PDGFRA, LEPR, CHRND, FGFR1, PDGFRB, CTCF, CEACAM1, LAT2, SYK, ERBB3, RPS6KA1,
PAK6, PTPN7, DOK2, L1CAM, TLR4, GOLGA2, LRP6, MAP1B, STAT5B, AGER, MAP2, STAT1, MAFA, DUSP1, RPS3, PTK2B, TGFB1I1, IL6ST, PTK2, DUSP9, MACF1, EGFR, PPARG, NOS3, MAP3K5,
HSP90AB1, MITF, MAPKAPK2, FADD, MIP, IRX2, THEMIS2, PLCG1, TCF7L2, MAP4, EPHA3, JAK2, MAP2K4, NTRK2, MZF1, CDK2, WNK1, NUP153, HSPB1, CTNND1, DUSP16, RYR2, EIF2AK4, HNRNPA0, MOK,
MAFB, SPTBN1, ETS1, SLC9A1, FYB1, PLA2G4A, MAP2K2, NR3C1, STAT5A, CEBPB, FANCG, TAL2, ZFP36, IL16, ESR1, CREB1, IRF3, TH, SCNN1G, PAK5, TTK, RAF1, CASP1, XBP1, SYN1,
NRIP1, DDX5, TP53, MAP2K1, HNF4A, PML, CRYAB, SREBF1, PIN1, FLT3, AGTR2, H3-3B, BECN1, NCF1, STXBP1, RIPK2, MEF2A, MYLK2, GMFB, POU1F1, BCL2, BCL2L11
